GO term: 5'-tyrosyl-DNA phosphodiesterase activity
Species: Mus musculus
Database: Gene Ontology annotations
Description: Catalysis of the hydrolysis of 5'-phosphotyrosyl groups formed as covalent intermediates (in DNA backbone breakage) between DNA topoisomerase II and DNA.
Identifier: GO:0070260
Parent terms: is a tyrosyl-DNA phosphodiesterase activity
Aspect: molecular function
Evidence codes: IBA biological aspect of ancestor; IEA electronic annotation; ISO sequence orthology; ISS sequence or structural similarity

Genes annotated directly (1):
- Tdp2 (tyrosyl-DNA phosphodiesterase 2): enables, ISS; IBA; IEA; ISO
